Organism: Homo sapiens
Source: KEA3, GTEx.coexp library
Content: genes co-expressed with the kinase across GTEx samples

Co-expressed genes (300):
ARRB1, FOXF2, SLC28A3, ELF5, SYNM, SEMA3A, CREBBP, SLC12A2, RPL22, ZMYND11, RBPMS, ZBTB4, TPTEP1, THUMPD1, CHMP3, TRPS1, PDLIM4, LZTS2, AFF3, ASH1L, FOXP2, ING4, NFIB, RPL9, RGMB,
COX20, SUN1, RPS27A, SETD5, SSBP2, PRRC2B, HOXB4, FZD7, CTDSPL, RPL7, KIAA0753, CBX7, KRT7, ABL1, PRKCI, LRP6, MMRN1, FNBP1, MTERF2, TIA1, PNISR, VANGL2, ST8SIA1, CLEC4OP, HPSE2,
DVL3, CMA1, PTMS, NCKAP1, GLI3, PIK3R1, HGSNAT, NUMA1, ADRB3, KCNQ4, ALX4, TTC23, MRGPRF, WLS, DLG5, ARHGEF26, USP12, MED13L, RGS13, ACVR2A, MAS1L, COL4A6, ATL2, RYK, NTN1,
CHRM3, LINC01875, DIDO1, IRF2BP2, NBL1, SHANK2, HNRNPDL, LINC01235, PYGB, CACNB2, HNRNPUL2, NOP53, PUM2, CYSLTR1, OBP2B, DPYSL3, RSPO3, SOSTDC1, UNC45A, PIEZO1, PRDM8, PGM5, TENT5B, CREBZF, PRR12,
LINC01152, SACK1D, RPS6KA5, BCLAF1, ROR2, KCNAB1-AS1, STON1, TPSD1, TGFBR3, RBM25, NKX6-1, PARD3, KANK2, MARF1, ACTG2, RRP7BP, TSHZ3, CALD1, RBFOX2, F2RL2, LRIG3, ITPR1, OXTR, ATP13A5, HLF,
ARGLU1, ZNF154, PLA2R1, ANKS1A, VTCN1, ARMC9, NSMCE4A, KLHL23, RARB, MTMR12, SFRP1, ANO1, MYL6, LAMC2, TGFB1I1, CNTNAP3B, TPSB2, GRAMD2B, ATP2B4, LMX1B, PTBP2, TNK1, HOXA4, LINC01819, NFIA,
CDON, TTC28-AS1, MEIS1, VGLL1, ARHGEF38-IT1, LINC00163, GABRP, RPL5, CADPS2, BBS1, TRMT61A, SIGLEC6, NSD3, GRIP1, KRT7-AS, SOX4, GRAMD2A, KMT2A, TBC1D20, IRX1, SEMA3E, PHF2, NFKBIZ, CCNI, CNN1,
LPP, CTBP2, CCL28, CX3CL1, SRRM1, PRICKLE2, LINC01761, DGKG, SMTN, TPBG, SLC26A5, IRX2, PCGF3, SETD1B, PURB, GFRA1, BOC, KANSL1, C1QTNF3, DAAM1, BMP4, LINC01695, ENTREP1, ZMIZ1, LRCH1,
MAMDC2, KLHL42, IRF2BPL, DENND4C, SMARCC2, MAML2, WAC, LAMA5, ARMCX4, LAMA3, PTPRK, KMT2E, TCF7L1, ERVFRD-1, HOXA3, LSM11, PRUNE2, DST, SMAD4, HPGDS, FOXF1, PDE5A, TFCP2L1, CACNA1H, SERTAD4,
RAI1, TPSAB1, ARID1B, SH3PXD2B, MYH11, PBX1, LSM14A, PRDM2, RPL10A, CHD6, TOP2B, PARVA, CTDSP2, KITLG, CLDN8, DENND2A, RPS4X, TACR2, ZNF37BP, PATZ1, ANTXR2, MS4A2, RPL3, AARD, TRPC6,
AHNAK2, TNRC18, EML1, PUM1, OCRL, ARHGEF25, CPA3, LDB1, IRX5, BRWD1, HOXB3, EBF4, CALCOCO1, EGFR, FAXC, ZFP36L2, WWTR1, KCNMB1, DIXDC1, FENDRR, EPHA7, ZNF662, TEAD3, NRP2, SLITRK3,
JMY, AUTS2, GOLGA8A, TFAP2B, TFAP2C, COL4A5, TSHZ1, CTPS2, EFCC1, PPP1R12A, TBC1D9, BTC, ZNF280D, STAC2, FOXP1, ADAMTS9-AS1, SIN3A, MYLK, PALLD, RPL15, MAML1, SLC25A27, PLEKHH2, EIF3L, PLEKHS1

Kinase: KIT (KIT proto-oncogene, receptor tyrosine kinase)
